# congenital malabsorptive diarrhea 4

Organism: Xenopus tropicalis
Source: Alliance of Genome Resources disease annotations
Evidence codes: IEA electronic annotation

A congenital diarrhea characterized by severe intestinal malabsorption and an absence of enteroendocrine cells that has material basis in mutation in the gene encoding neurogenin-3 (NEUROG3) on chromosome 10q21.3.

Associated genes (1):
- neurog3 (neurogenin 3): implicated via orthology, IEA based on NEUROG3 (Hsa)

Identifier: DOID:0060779
Synonyms: congenital malabsorptive diarrhea 4 with diabetes mellitus and combined pituitary hormone deficiency; congenital malabsorptive diarrhea due to paucity of enteroendocrine cells; congenital malabsorptive diarrhea with diabetes mellitus and combined pituitary hormone deficiency; congenital malabsorptive diarrhoea 4; congenital malabsorptive diarrhoea due to paucity of enteroendocrine cells; DIAR4
Parent terms: is a secretory diarrhea; is a autosomal recessive disease; is a congenital diarrhea; is a Malabsorption Syndromes
